# molybdopterin cofactor binding

Organism: Mus musculus
Source: Gene Ontology annotations
Aspect: molecular function
Evidence codes: IBA biological aspect of ancestor; IEA electronic annotation; ISO sequence orthology; ISS sequence or structural similarity

Binding to a molybdopterin cofactor (Moco), essential for the catalytic activity of some enzymes, e.g. sulfite oxidase, xanthine dehydrogenase, and aldehyde oxidase. The cofactor consists of a mononuclear molybdenum (Mo-molybdopterin) or tungsten ion (W-molybdopterin) coordinated by one or two molybdopterin ligands.

Genes annotated directly (9):
- Aox1 (aldehyde oxidase 1): enables, IEA; ISS; ISO
- Aox2 (aldehyde oxidase 2): enables, ISS
- Aox3 (aldehyde oxidase 3): enables, ISS
- Aox4 (aldehyde oxidase 4): enables, ISS
- Gphn (gephyrin): enables, ISO
- Mtarc1 (mitochondrial amidoxime reducing component 1): enables, ISS; IBA; IEA; ISO
- Mtarc2 (mitochondrial amidoxime reducing component 2): enables, IBA; IEA; ISO
- Suox (sulfite oxidase): enables, IEA; IBA; ISO
- Xdh (xanthine dehydrogenase): enables, IEA; ISS; ISO

Identifier: GO:0043546
Synonyms: Moco binding
Parent terms: is a binding
